Signaling by RAF1 mutants
Homo sapiens, Harmonizome dataset Reactome Pathways 2024

Link: https://reactome.org/PathwayBrowser/#/R-HSA-9656223
Set type: pathway
Association: protein-pathway associations from curated pathways
Measurement: association by literature curation

Genes (41):
- ACTB (actin beta)
- ACTG1 (actin gamma 1)
- APBB1IP (amyloid beta precursor protein binding family B member 1 interacting protein)
- ARAF (A-Raf proto-oncogene, serine/threonine kinase)
- ARRB1 (arrestin beta 1)
- ARRB2 (arrestin beta 2)
- BRAF (B-Raf proto-oncogene, serine/threonine kinase)
- CALM1 (calmodulin 1)
- CAMK2A (calcium/calmodulin dependent protein kinase II alpha)
- CAMK2B (calcium/calmodulin dependent protein kinase II beta)
- CAMK2D (calcium/calmodulin dependent protein kinase II delta)
- CAMK2G (calcium/calmodulin dependent protein kinase II gamma)
- CNKSR1 (connector enhancer of kinase suppressor of Ras 1)
- CNKSR2 (connector enhancer of kinase suppressor of Ras 2)
- CSK (C-terminal Src kinase)
- FGA (fibrinogen alpha chain)
- FGB (fibrinogen beta chain)
- FGG (fibrinogen gamma chain)
- FN1 (fibronectin 1)
- HRAS (HRas proto-oncogene, GTPase)
- IQGAP1 (IQ motif containing GTPase activating protein 1)
- ITGA2B (integrin subunit alpha 2b)
- ITGB3 (integrin subunit beta 3)
- JAK2 (Janus kinase 2)
- KRAS (KRas proto-oncogene, GTPase)
- KSR1 (kinase suppressor of ras 1)
- KSR2 (kinase suppressor of ras 2)
- MAP2K1 (mitogen-activated protein kinase kinase 1)
- MAP2K2 (mitogen-activated protein kinase kinase 2)
- MAPK1 (mitogen-activated protein kinase 1)
- MAPK3 (mitogen-activated protein kinase 3)
- MARK3 (microtubule affinity regulating kinase 3)
- NRAS (NRAS proto-oncogene, GTPase)
- RAF1 (Raf-1 proto-oncogene, serine/threonine kinase)
- RAP1A (RAP1A, member of RAS oncogene family)
- RAP1B (RAP1B, member of RAS oncogene family)
- SRC (SRC proto-oncogene, non-receptor tyrosine kinase)
- TLN1 (talin 1)
- VCL (vinculin)
- VWF (von Willebrand factor)
- YWHAB (tyrosine 3-monooxygenase/tryptophan 5-monooxygenase activation protein beta)
